Nephronophthisis
Homo sapiens, Human Protein Atlas

Genes (22):
ANKS6, CEP164, CEP290, CEP83, DCDC2, GLIS2, IFT54, INVS, IQCB1, MAPKBP1, NEK8, NPHP1, NPHP3, NPHP4, SDCCAG8, SLC41A1, TMEM67, TTC21B, UMOD, WDR19, XPNPEP3, ZNF423
